lumbar ganglion TH neuron, peripheral nervous system
Homo sapiens, Human Reference Atlas ASCT+B tables

Located in: Lumbar ganglion
Organ: peripheral nervous system
References: Järvi (1990)  http://dx.doi.org/10.1007/BF01885786; http://dx.doi.org/10.1007/BF01885786

Protein markers (1):
TH
